Disease: rheumatic myocarditis
Species: Mus musculus
Database: Alliance of Genome Resources disease annotations
Identifier: DOID:8481
Synonyms: active rheumatic fever with myocarditis; acute rheumatic carditis; acute rheumatic myocarditis; Rheumatic degeneration of myocardium; rheumatic fever with myocarditis; rheumatoid myocarditis
Parent terms: is a rheumatic heart disease; is a bacterial infectious disease; is a myocarditis
Evidence codes: IEA electronic annotation

Associated genes (4):
- Sele (selectin, endothelial cell): marker via orthology, IEA based on SELE (Hsa)
- Vcam1 (vascular cell adhesion molecule 1): marker via orthology, IEA based on VCAM1 (Hsa)
- Icam1 (intercellular adhesion molecule 1): marker via orthology, IEA based on ICAM1 (Hsa)
- Gsn (gelsolin): marker via orthology, IEA based on GSN (Hsa)
